Organism: Xenopus laevis
Source: Alliance of Genome Resources disease annotations
Evidence codes: IEA electronic annotation

Associated genes (2):
- bptf.S (bromodomain PHD finger transcription factor S homeolog): implicated via orthology, IEA based on BPTF (Hsa)
- bptf.L (bromodomain PHD finger transcription factor L homeolog): implicated via orthology, IEA based on BPTF (Hsa)

Disease: neurodevelopmental disorder with dysmorphic facies and distal limb anomalies
An autosomal dominant intellectual developmental disorder characterized by developmental delay, intellectual disability, speech delay, postnatal microcephaly, and dysmorphic features that has material basis in heterozygous mutation in the BPTF gene on chromosome 17q24.2.
Identifier: DOID:0070514
Synonyms: NEDDFL
Parent terms: is a autosomal dominant intellectual developmental disorder
